# positive regulation of immune response

Organism: Homo sapiens
Source: Harmonizome dataset GO Biological Process Annotations 2015
Set type: biological process

Any process that activates or increases the frequency, rate or extent of the immune response, the immunological reaction of an organism to an immunogenic stimulus. (Gene Ontology, GO_0050778)

Genes (471):
VAMP7, CLEC7A, IL1B, IRAK3, NFKB2, VASP, IRAK4, TNIP3, CFP, WNT5A, PYCARD, MEF2C, MAPK11, HLA-DRB4, C6, CD46, PRKCZ, IL33, WAS, TLR7, VAMP8, C1QA, CD79B, CFD, TGFB2,
PTPN6, BLK, POLR3D, ZP3, WIPF3, CD40, FZD5, MAPK3, CTLA4, SASH3, CCL19, ADA, PGLYRP1, IFNL3, IFNK, MAP2K2, IL15, PGLYRP2, CTSS, IDO1, VAV3, PLEKHA1, TNFRSF21, ADORA2B, SLC11A1,
HPX, TRAF2, HLX, TXK, TAB1, TAB2, ARPC3, PLA2G1B, SPG21, CARMIL2, CD38, CACNB3, XCL1, HLA-DPA1, MNDA, CCR2, C3, IKBKG, CCL5, HFE, CRTAM, SKAP1, MAPK8, IKBKB, SNX4,
C1S, TRIL, TNFSF13, DUSP4, PLCG1, BIRC2, MAPK14, GAB2, HLA-DRA, STAT5A, HLA-DPB1, MAP3K1, FCGR3A, PAG1, BCL2, PIK3CD, PGLYRP4, TLR3, HSP90AB1, GRB2, CFH, GPRC5B, PSEN2, CD80, TLR6,
TNFRSF14, MAP2K3, CRK, FCER1G, HLA-DQB1, NLRC4, ACTG1, NCR3, CD19, DMBT1, NLRP10, MAPK10, CD1D, RPS6KA3, TRAT1, MYD88, TNIP1, ARPC5, LAG3, IL6, HSP90AA1, IL2, CD3D, ITGAM, PRKCD,
PAK3, CD14, TLR4, RPS27A, RELA, RPS6KA5, S100A14, TLR10, FCGR2A, MAPKAPK3, THY1, RIPK1, IL4R, NFATC2, TANK, ABL1, GRAP2, CREB1, CDK1, FGR, C1QB, IL12A, STAT5B, SIN3A, PLSCR1,
FOS, CD36, ADAM8, COLEC12, MBL2, FFAR2, CNR1, TNFSF13B, F2RL1, IFI16, IL4, CHUK, IRF7, CR2, SEMA7A, FFAR3, PAK2, STING1, STX4, SUSD4, C3AR1, ZAP70, C1RL, SH2D1A, THEMIS2,
RPS19, ADORA3, ACTB, PLPP4, SARM1, IRAK2, NFAM1, RPS6KA2, TIRAP, NLRC5, STK11, PDE4B, STX7, ABI1, CFI, PIK3R1, CTSG, PLD2, TNFAIP3, MYO1C, TNFRSF13C, TRAF6, UBE2D1, CRHR1, CACNB4,
CFL1, CYFIP2, IFNL4, BCL10, TNFSF4, CNPY3, MASP1, ZBP1, MAVS, SLA2, CSK, AP1G1, C7, PIK3AP1, TAB3, WASL, C1QBP, FCN2, GPLD1, CYLD, PELI2, SH2B2, THEMIS, BAX, HLA-DMB,
WASF2, C9, RSAD2, ARPC1A, CTSK, P2RX7, ITCH, ACTR3, MAP3K7, PDPK1, C1QC, PAXIP1, NCKAP1L, SOCS5, CD247, IL23R, CR1, POLR3B, HSPD1, PRKCQ, IFNG, MR1, XBP1, CLCF1, RIGI,
BTN3A1, LTA, GATA3, NCKIPSD, CASP8, PRKD2, SH2D1B, PSEN1, TEC, TLR8, LILRB1, JUN, ATF1, WIPF1, MYH2, TRAF3, MIF, INPP5D, MYO10, ELANE, CD226, LYN, HCK, ACOD1, IL12B,
UBB, ARPC2, CLU, ZP4, LCP2, PIK3CA, NFKBIB, IRAK1, PGLYRP3, TNIP2, C5, LBP, HLA-DRB1, DUSP7, PTK2, LIMK1, TBK1, LAT, PRKCB, LAX1, FADD, CFHR1, NFKB1, CD3E, SERPING1,
BRK1, ITGB2, MED1, IL13, VSIG4, RBCK1, CCR7, PVR, MAP2K1, PLCG2, FCN1, HRG, MMP2, FYN, UBE2N, BAIAP2, UBC, FCER1A, WIPF2, HLA-E, RARA, SYK, MAP2K4, DUSP6, BMX,
CARD9, DOCK1, TGFB1, LGMN, MARCO, PIK3R2, CD55, FCN3, CDC42, CADM1, ELMO1, NECTIN2, UNC93B1, NOD2, ELK1, CRP, ITPR3, MAP2K6, ITPR1, FCGR1A, MAPK9, RFTN1, PRKCE, MAPK7, CD79A,
NSD2, REG3G, RIPK3, LY96, MS4A2, IFNB1, TLR5, PPP2R5D, POLR3C, STAT6, BIRC3, IRF3, HLA-DQB2, CD86, ZBTB1, MALT1, IL12RB1, CTSB, FYB1, IFNL1, PLA2G6, FCER2, MYO1G, CGAS, TNF,
C1R, TBX21, ACTR2, EREG, RIPK2, LIME1, IL21, MAPK1, C5AR1, ITPR2, DUSP3, ITK, TRIM5, C4BPB, LSM14A, TLR2, B2M, SIRT1, UBE2D2, POLR3G, TLR1, CFHR5, FOXP3, RNF31, NOD1,
CD3G, CD4, IFIH1, CARD11, TICAM1, C8G, TLR9, C8A, VAV2, UBA52, PELI1, HLA-G, PTEN, MEF2A, AIM2, IL27RA, PIK3R4, MAPKAPK2, PIK3C3, HLA-DQA2, VAV1, COCH, MYB, SRC, CTSL,
NCKAP1, OTULIN, IL23A, KRT1, RPS6KA1, AZGP1, LAMP1, ELMO2, CFB, PDE4D, RAC1, IL6ST, HLA-DRB5, EXOSC3, PTPRC, C2, MASP2, CD74, ATF2, BTK, MICB, PAK1, POLR3F, C8B, NCK1,
HSP90B1, STOML2, C4BPA, LCK, TEK, YES1, CD28, PIK3CB, ENAH, NFKBIA, LAT2, HLA-DRB3, RGCC, HLA-F, UBE2D3, SPON2, MAP2K7, IKBKE, IFNL2, BCAR1, KLHL6

Link: http://amigo.geneontology.org/amigo/term/GO:0050778
